Curated Gene Ontology annotations of one organism
Evidence codes: EXP inferred from experiment; IDA direct assay

cytoplasm (cellular component, GO:0005737)
- celR (HTH-type transcriptional regulator CelR): located in, EXP PMID:10613893

extracellular region (cellular component, GO:0005576)
- cut2 (Cutinase cut2): located in, EXP PMID:23604968
- cut_1 (Cutinase cut1): located in, EXP PMID:23604968
- P86325 (Carboxylesterase): located in, IDA PMID:20467738

periplasmic space (cellular component, GO:0042597)
- cut2: located in, EXP PMID:23604968
- cut_1: located in, EXP PMID:23604968

acetylesterase activity (molecular function, GO:0008126)
- cut2: enables, EXP PMID:23604968; enables, EXP PMID:24728714
- cut_1: enables, EXP PMID:23604968

carboxylesterase activity (molecular function, GO:0106435)
- P86325: enables, IDA PMID:20467738

cutinase activity (molecular function, GO:0050525)
- cut2: enables, IDA PMID:25545638; enables, IDA PMID:23604968; enables, IDA PMID:15638529
- cut_1: enables, IDA PMID:25545638; enables, IDA PMID:23604968

Organism: Thermobifida fusca
